# L-tryptophan catabolic process

Organism: Pseudomonas aeruginosa PAO1
Source: Gene Ontology annotations
Aspect: biological process
Evidence codes: IBA biological aspect of ancestor; IEA electronic annotation; IGC genomic context

The chemical reactions and pathways resulting in the breakdown of L-tryptophan.

Genes annotated directly (3):
- kynA (tryptophan 2,3-dioxygenase): involved in, IEA; IBA
- kynB (kynurenine formamidase KynB): involved in, IEA; IGC PMID:14592712
- kynU (kynureninase KynU): involved in, IEA; IBA

Identifier: GO:0006569
Synonyms: tryptophan breakdown; tryptophan catabolism; tryptophan degradation
Parent terms: is a amino acid catabolic process; is a aromatic amino acid catabolic process; is a indole-containing compound catabolic process; is a proteinogenic amino acid catabolic process
